Gene set: plasma membrane to endosome transport (GO:0048227)
Species: Drosophila melanogaster
Database: FlyEnrichr library GO Biological Process GeneRIF Predicted zscore
Set type: genes predicted for the term from their co-expression with genes already linked to it

Genes (67):
- jvl (javelin-like)
- psq (pipsqueak)
- Nrx-IV (Neurexin IV)
- RhoGEF2 (Rho guanine nucleotide exchange factor 2)
- wnd (wallenda)
- Tnks (tankyrase)
- rictor (rapamycin-insensitive companion of Tor)
- par-1 (par-1)
- tkv (thickveins)
- Dhc64C (Dynein heavy chain 64C)
- Cad96Ca (Cadherin 96Ca)
- kug (kugelei)
- Cirl (Calcium-independent receptor for alpha-latrotoxin)
- Pkn (Protein kinase N)
- scrib (scribble)
- ed (echinoid)
- ec (echinus)
- rols (rolling pebbles)
- tud (tudor)
- ttk (tramtrack)
- Ptp69D (Protein tyrosine phosphatase 69D)
- DIP2 (DISCO Interacting Protein 2)
- Csk (C-terminal Src kinase)
- sinu (sinuous)
- Dys (Dystrophin)
- uif (uninflatable)
- N (Notch)
- zip (zipper)
- PlexA (Plexin A)
- tay (tay bridge)
- Pcf11 (Pcf11 cleavage and polyadenylation factor subunit)
- Rok (Rho kinase)
- CG3632 (uncharacterized protein)
- PlexB (Plexin B)
- sdk (sidekick)
- Hcs (Holocarboxylase synthetase)
- Ask1 (Apoptotic signal-regulating kinase 1)
- gukh (GUK-holder)
- disp (dispatched)
- Lrrk (Leucine-rich repeat kinase)
- 18w (18 wheeler)
- vari (varicose)
- Wnt5 (Wnt oncogene analog 5)
- pyd (polychaetoid)
- shg (shotgun)
- Fas3 (Fasciclin 3)
- ck (crinkled)
- kis (kismet)
- Cad99C (Cadherin 99C)
- DCP2 (Decapping protein 2)
- cno (canoe)
- Dad (Daughters against dpp)
- CenG1A (Centaurin gamma 1A)
- klar (klarsicht)
- dlp (dally-like)
- Slik (Sterile20-like kinase)
- bowl (brother of odd with entrails limited)
- pk (prickle)
- EcR (Ecdysone receptor)
- l(2)gl (lethal (2) giant larvae)
- rhea (rhea)
- spen (split ends)
- Itpr (Inositol 1,4,5,-trisphosphate receptor)
- Tollo (tollo)
- Ptp10D (Protein tyrosine phosphatase 10D)
- Gli (Gliotactin)
- Ptp4E (Protein tyrosine phosphatase 4E)
